# increased chitin synthase activity

Organism: Schizosaccharomyces pombe
Source: PomBase single-locus phenotype annotations

A molecular function phenotype in which the observed rate of chitin synthase activity is increased.

Genes whose perturbation gives this phenotype (1):
- chs1 (chitin synthase I): chs1+ (wild_type, Overexpression, Enzyme assay data) PMID:10632879

Identifier: FYPO:0006493
Parent terms: is a increased catalytic activity; is a abnormal chitin synthase activity
